petal epidermis patterning
Arabidopsis thaliana, Gene Ontology annotations

The regionalization process that regulates the coordinated growth and establishes the non-random spatial arrangement of the cells in the petal epidermis.

Identifier: GO:0080172
Parent terms: is a regionalization
Aspect: biological process
Evidence codes: IBA biological aspect of ancestor; IMP mutant phenotype

Genes annotated directly (1):
- ABCG13 (ABC-2 type transporter family protein): acts upstream of or within, IMP PMID:21232060 | involved in, IBA
